Organism: Homo sapiens
Source: GenCC gene-disease validity submissions

Genes (11):
- RNLS (renalase, FAD dependent amine oxidase): limited (autosomal recessive, G2P) PMID:22935719
- PGRMC1 (progesterone receptor membrane component 1): moderate (x-linked, PanelApp Australia) PMID:23783460 PMID:33867527
- RRAGA (Ras related GTP binding A): strong (autosomal dominant, G2P) PMID:27294265
- AKR1E2 (aldo-keto reductase family 1 member E2): limited (autosomal recessive, G2P) PMID:22935719; limited (autosomal recessive, PanelApp Australia) PMID:26622071
- FOXE3 (forkhead box E3): definitive (autosomal recessive, G2P) PMID:17893665 PMID:20806047; definitive (autosomal dominant, G2P) PMID:17893665 PMID:20806047
- VIM (vimentin): definitive (autosomal dominant, G2P) PMID:19126778 PMID:26694549
- MFSD6L (major facilitator superfamily domain containing 6 like): limited (autosomal recessive, G2P) PMID:22935719
- CYP51A1 (cytochrome P450 family 51 subfamily A member 1): definitive (autosomal recessive, G2P) PMID:22935719 PMID:25148791
- WDR87 (WD repeat domain 87): limited (autosomal recessive, G2P) PMID:26622071 PMID:27878435
- PANK4 (pantothenate kinase 4 (inactive)): limited (autosomal dominant, G2P) PMID:30585370
- TAPT1 (transmembrane anterior posterior transformation 1): limited (autosomal recessive, G2P) PMID:27878435

Disease: cataract
Identifier: MONDO:0005129
